Organism: Homo sapiens
Source: Enrichr library Jensen TISSUES
Set type: genes or proteins expressed in a tissue or cell type
Resource: http://tissues.jensenlab.org/

Genes (9):
FGGY, MAGED4, SCGB2A2, DLGAP4, DOCK11, NINJ1, MAGEA1, ATXN7, MRGPRX3

Gene list: a24
